# renal tubular transport disease

Organism: Homo sapiens
Source: Harmonizome dataset DISEASES Curated Gene-Disease Association Evidence Scores
Set type: disease
Association: gene-disease associations by integrating evidence from manual literature curation
Measurement: association by literature curation

Genes (8):
SLC12A1, CLCNKA, SCNN1G, BSND, SCNN1B, SLC12A3, KCNJ1, CLCNKB
